PURB (Homo sapiens): relations recorded in MSigDB transcription factor motif sets

PURB has its expression controlled by E4F1; ELK1; GTF3A; SP1; ZEB1.